Organism: Homo sapiens
Source: Harmonizome dataset GO Biological Process Annotations 2025
Set type: biological process
Association: gene-biological process associations from curated gene annotations
Measurement: association by literature curation

Genes (7):
NPHP3, PAX2, OSR1, FOXF1, TBX18, SOX8, SOX17

Set: ureter development
The process whose specific outcome is the progression of the ureter over time, from its formation to the mature structure. The ureter is a muscular tube that transports urine from the kidney to the urinary bladder or from the Malpighian tubule to the hindgut. (Gene Ontology, GO_0072189)
Link: http://amigo.geneontology.org/amigo/term/GO:0072189
